Organism: Homo sapiens
Source: Enrichr library PFOCR Pathways 2023
Set type: genes read from a pathway figure of a published paper
Resource: https://pfocr.wikipathways.org/

Genes (15):
KLF4 RCOR1 TSC1 GYS1 CHD7 SOCS3 PTEN ATXN2 IRS1 PDK1 APLP2 RICTOR IRS2 GSK3A TBC1D4

Gene list: PMC6150497 F3
Study: PMC6150497
